Organism: Homo sapiens
Source: Enrichr library Rummagene kinases
Set type: gene sets mined from supplementary tables of open-access papers
Resource: https://rummagene.com/

Genes (336):
MMP10, CLU, BBC3, BCO1, CPS1, CNTN6, JUN, HTR3A, FAP, TBX20, CFI, SULT1E1, FGFR4, TXLNG, PCDHGA3, PRPH2, HLA-DQB1, TRIM43B, CDK14, HOXA10, LEFTY2, KLB, EPHA3, HOXB4, MYL7,
ASB2, SATB1, SEC31B, CCDC57, KDM5D, TBL1Y, CD34, UST, RBBP7, SEMA3D, SLC6A2, PCSK1, NUAK2, FMO1, ITGB5, MATN2, COLEC11, TAGLN2, KIAA1210, CLIC5, SLCO2A1, ACADVL, FAM221A, MICAL1, TRIM61,
GDF7, ZXDB, IL1R1, CD28, F5, HAND2, COL8A2, ADGRG6, CAVIN2, PHOX2A, FOXA2, NOXA1, NRXN3, CALCA, DDX3Y, HOXB5, MAFA, TRIM49, TBX3, POLR2M, THNSL2, DMBT1, LGR6, KCNIP4, LSR,
TNFRSF12A, EDN1, PCDHA13, ILDR2, EIF1AY, TNR, YJEFN3, GPR50, FRMPD4, EZR, FBLN2, NRGN, NCF2, RFTN1, TRIM64C, KCNQ3, TRIM64B, MAST4, TRIM51, RORA, IGFBP3, PCDH8, CLDN19, COL22A1, KYNU,
PCDHB8, SLC1A2, NPTX2, PCDHGA10, KRT19, GABRA2, CLDN2, PCDH11X, PCDHGA11, TGFBR3, TBL1X, MAPK15, CLMP, NLGN4X, SPTBN5, DRGX, ZNF692, PIEZO2, RHPN1, MEOX2, SLC1A1, HMCN2, ABCA7, TNFSF13B, EPHA2,
TRIM49B, ADAMTS13, SYNPO2L, CELSR1, UGT2A3, CES1, DCBLD1, TAFA5, CTPS2, RPS4X, JAG1, ARHGEF28, CPT1A, ENTPD1, TRIM49C, CMSS1, DIO3, VWC2, MFGE8, PCDHA9, VSTM2B, PCDHA6, FIBCD1, CES1P1, ARHGAP5,
PCDHB6, CLDN1, TBX2, PROX1, SLC2A3, IFITM2, ZIC5, PENK, BCL6, SPHKAP, TRIM77, NRP2, NLGN4Y, CBLN4, PTX3, VSNL1, NPFFR2, PRSS23, TRIM43, THSD7A, SLC75A1, CFH, S100A10, USP9Y, RGS10,
ACCS, HLA-DQA2, MAMLD1, NKX6-1, UTY, ARHGAP25, PDE1A, CHRNB4, RTL8B, RARB, DLC1, CBLN1, UTS2B, PTGER4, HKDC1, MYO15B, GPC5, NPNT, HOXC6, LYPD1, SLC7A11, RTL8C, HLA-DQA1, MYZAP, CPED1,
GALNT14, FLI1, CDH20, ANGPT1, KCNQ5, ENG, PCDH11Y, EIF1AX, NECAB1, LAMA3, TLX2, FZD4, GABRA5, LAMA2, ROBO3, PTCHD1, FBN2, FAT4, IGF1, EPHA5, RASGRP1, PCDHA11, RAB3C, TMSB4X, PEG3,
DNAJC22, SPRY1, SYAP1, CRYBG1, DLK1, TCERG1L, DMPK, PIRT, LRP1B, TRIM51G, MAMDC4, OLFML2A, BBOX1, VIP, RELN, IFI44L, ZXDA, GALNT5, PABPC5, LENG8, TCEAL5, ARHGAP27, VTN, CBX5, DPPA4,
ADCYAP1, SLCO1A2, CXCR4, GDNF, PCDHA8, MAB21L1, PCDHGB6, CCDC88B, ARHGAP36, CFLAR, RNF182, UNC13C, UNC5A, ETV4, GATA6, MOXD1, A4GALT, LRRC61, JUNB, NAALAD2, PROKR1, RTL8A, TAC1, SLC24A4, PCDHB13,
DCN, PCDHA7, BMP5, IFITM3, NES, TBX18, CNTN4, PCDHGA6, TRIM49D1, NWD2, SYTL5, PHOX2B, HGFAC, RASGRP3, HMX1, SLC2A14, CLEC7A, COL18A1, ZIC2, RPH3A, TAP1, NPPB, TMC3, SLC25A43, ABCB5,
PCDHGB7, IGSF10, ALDH1A2, ASIC3, WNT16, PCDHB5, GRIN2A, ANKRD1, TRIM64, ARPP21, MIMS2, AMH, TRIM49D2, HMCN1, PCDHGA7, PADI2, SLC7A14, HSPB1, PEAR1, PLS3, PCDH18, CD36, TCF21, DOCK10, COL7A1,
BGN, ARHGAP29, F2RL2, PLK2, OLFML1, CALB2, GCOM1, MAOB, LAMA5, HLA-DQB2, SPX

Gene set: PMC10107781-NAN-49-0-s002.xlsx-NGS68 DM1-vs-WT log2FC0-4 padj0-GRCh37 87 DMPK
Study: PMC10107781
